Organism: Mus musculus
Source: miEAA, miRWalk GO mature

microRNAs (19):
mmu-let-7b-5p, mmu-miR-103-3p, mmu-miR-107-3p, mmu-miR-17-5p, mmu-miR-181a-5p, mmu-miR-19b-3p, mmu-miR-200a-3p, mmu-miR-200b-3p, mmu-miR-200c-3p, mmu-miR-24-3p, mmu-miR-26a-5p, mmu-miR-297a-5p, mmu-miR-301b-3p, mmu-miR-340-5p, mmu-miR-34b-5p, mmu-miR-425-5p, mmu-miR-429-3p, mmu-miR-541-5p, mmu-miR-9-5p

microRNA set: GO0006940 regulation of smooth muscle contraction
